# autosomal dominant nonsyndromic deafness 28

Organism: Danio rerio
Source: Alliance of Genome Resources disease annotations
Evidence codes: IEA electronic annotation

An autosomal dominant nonsyndromic deafness that is characterized by postlingual onset with flat or gently downsloping audioprofiles and has material basis in mutation in the GRHL2 gene on chromosome 8q22.

Associated genes (2):
- grhl2b (grainyhead like transcription factor 2b): implicated via orthology, IEA based on GRHL2 (Hsa)
- grhl2a (grainyhead like transcription factor 2a): implicated via orthology, IEA based on GRHL2 (Hsa)

Identifier: DOID:0110557
Synonyms: autosomal dominant deafness 28; AUTOSOMAL DOMINANT NONSYNDROMIC HEARING LOSS 28; DFNA28
Parent terms: is a autosomal dominant nonsyndromic deafness
